Organism: Homo sapiens
Source: GenCC gene-disease validity submissions

Genes (1):
- CNGA3 (cyclic nucleotide gated channel subunit alpha 3): definitive (autosomal recessive, Illumina) PMID:9662398 PMID:11536077; strong (autosomal recessive, Labcorp Genetics (formerly Invitae)) PMID:9662398 PMID:11536077; definitive (autosomal recessive, G2P) PMID:9662398 PMID:9721202

Disease: achromatopsia 2
Identifier: MONDO:0009003
